ZFX (zinc finger protein X-linked)
Homo sapiens, ChEA3 tissue library, skin

Content: genes co-expressed with the factor in samples of this tissue

Co-expressed genes (300):
CSNK1A1, STRN3, SEC22B, TBL1XR1, BICC1, PPP1CB, SAR1A, PTEN, CAPZA1, FNIP1, DPYSL2, MOB1A, LILRA2, SEPTIN7, TSPYL1, TOR1AIP2, DNAJC3, CHP1, TMEM33, CACUL1, RAP2B, SRSF6, SKP1, TTC39C, AEBP2,
TWSG1, CYP3A43, RP11-553P9.1, EEF1A1P14, C6orf62, UBE4A, MIER1, RP11-568K15.1, RBMS3, LYL1, EEF1A1P8, RUNX1T1, EEF1A1P28, PIP4K2A, UNGP1, CD44, ACTG1P11, ACTG1P2, CAMK2D, RPL3P5, FAM114A1, SYNJ2BP, PHACTR2, PPP3CA, ARID5B,
RP11-111F16.2, RP11-9D8.1, RP11-362F19.2, TOB1, PSG10P, PABPC1P11, SAR1B, MORF4L1, LSM12, FKBP1C, ADRA1A, RAP2C, OTUD6A, RP11-288E14.2, RPS16P9, TMSB4XP4, RPL21P7, MARCKS, CALM2, AC063976.7, TLK1, EEF1A1P36, ZNF451, TMEM263, FTLP3,
PDS5B, WASHC3, ANXA2P1, ARF6, RP11-229P13.2, ZNF557, RP11-439L8.2, EEF1GP1, RP11-566K19.12, PRXL2C, PAFAH1B2, CTC-543D15.1, EEF1A1P38, CRIPT, TANK, DOCK5, EEF1A1P9, RO60, SUGT1P3, SERPINA10, HSPB3, MTND4P30, GAPDHP70, RP11-69L16.5, ATRX,
BAG4, CFAP97D1, ZNF969P, ABRAXAS1, CTD-2542C24.2, RWDD2B, EEF1A1P22, PPP2R5C, NDUFV2P1, CCDC158, CAPZA2, CCDC62, SNRPEP2, RWDD3, RPL3P3, DCUN1D4, ACOXL, SLC39A11, RP11-169K16.8, FTLP2, RPL7P47, RP11-611O2.3, TXNL1, AC006386.1, AC012005.1,
GAPDHP72, BNIP2, CTTN, GPR65, RP11-85G20.2, PHKG1, AC005176.2, SCN3B, POLN, SCN11A, PXK, ARB2A, GPR82, CTD-2063L20.1, IGDCC4, BBIP1, TVP23C, HSP90AA6P, EEF1A1P29, EIF2S3, CFL2, UBE2W, AP006285.1, AP006285.2, SVOP,
ANXA2P3, FRRS1L, ATP1B4, LIN7C, MKRN9P, ETNK1, RP5-988G15.1, SPCS2P4, TCAM1P, ERGIC2, CRYZL1, GLRXP3, SLC39A9, RPS6P20, BROX, IYD, SLC22A11, SLC30A7, RP11-267J23.1, TMPRSS11BNL, SLC41A2, MTPAP, ZNF518B, RPL7P50, GLRA3,
COPS4, RP11-64K7.1, SLC25A5P1, MDS2, NR1I3, PTBP2, ZNF148, NPM1P8, TXLNA, RP11-114H7.1, ING3, PDE7B, CRPPA, CIROZ, BNC2, TLR10, EEF1A1P33, OTOA, PSME2P2, AC018738.2, DMBT1L1, ZNF252P, CNEP1R1, NUDT19, RP11-113D6.10,
EEF1A1P26, FAM171B, AXL, RP11-466F5.6, ANXA2P2, BCL2L15, KCNE3, CTD-2301A4.3, WBP2NL, PDCD6IPP2, BOLL, ZNF382, PRDX3, UBR2, RPL7P44, AC110926.4, NPM1P37, RP11-134K1.2, ZNG1B, RP11-665C16.9, MISO1, PRPF39, TMEM60, MARCKSL1P2, SLC30A2,
MPIG6B, PAN3, KCTD19, RPL3P1, AK6, CCDC38, AC010886.2, AC067945.3, EEF1A1P25, MLLT3, EEF1A1P2, MEIS1, SRPRB, CYP8B1, MTCO3P13, RPL21P106, SNTG1, KCNA7, IAPP, THAP6, RPL3P7, RP11-353H3.1, GOLIM4, ARL6IP5, SMU1,
GAPDHP64, RPL7P6, MGST3, RP11-100N21.1, RP11-208P4.1, TASL, LHFPL5, RPS3AP49, FMO5, MYT1L, STRC, RPSAP53, RP11-745O10.4, NUGGC, TCF23, TMEM14A, ACTBP1, AGXT, RP11-247I13.3, SIGLEC11, CSTL1, ECHDC1, MRPS36P1, RP11-809N15.3, CAGE1,
GOLGA6L22, GP2, SRP9, GXYLT2, RP11-196I18.3, DTWD1, ATP6V0D2, PDXDC2P, RPL21P127, RP11-133K1.1, RPL3P8, EEF1A1P19, SKIL, BNIP3L, NUDT3, RP11-778D9.4, GAPDHP21, RP11-615I16.1, SLAMF6, FAM204A, CHURC1, TAPBP, RP11-484L7.2, FTL, RPL7P8
